Organism: Mus musculus
Source: Enrichr library MGI Mammalian Phenotype Level 4 2024
Set type: genes associated with a phenotype
Resource: http://www.informatics.jax.org/

Genes (25):
Cttnbp2, Camk2a, Nlgn2, Cntnap4, Ftsj1, Tmem59, Vrk3, Taok1, Pak2, Nrn1, Fmr1, Cdh2, Adgrb1, Lhfpl4, Nsf, Lrfn3, Kndc1, Shank3, Smc3, ARMCX5-GPRASP2, Lrfn2, Dlgap2, Nrxn3, Ppfia3, Rps6ka3

Gene list: Abnormal Postsynaptic Density Morphology MP:0020551
